Disease: anterior segment dysgenesis 7
Species: Rattus norvegicus
Database: Rat Genome Database disease ontology annotations
Description: An anterior segment dysgenesis that has material basis in homozygous or compound heterozygous mutation in the PXDN gene on chromosome 2p25.
Identifier: DOID:0080612
Synonyms: ASGD7; COPOA; sclerocornea with other ocular anomalies
Parent terms: is a autosomal recessive disease; is a anterior segment dysgenesis
Evidence codes: ISO sequence orthology

Genes annotated directly (2):
- Pxdn (peroxidasin): ISO from OMIM; ISO from ClinVar PMID:17576681
- Ryr1 (ryanodine receptor 1): ISO from ClinVar PMID:18414213
